# Hematopoietic cell, Pancreatic islet

Organism: Mus musculus
Source: CellMarker 2.0
Tissue: Pancreatic islet
Condition: normal

Marker genes (1):
- Ptprc (protein tyrosine phosphatase receptor type C): experiment (PMID 32763423)

Cell Ontology: CL:0000988
Papers: Purification of pancreatic endocrine subsets reveals increased iron metabolism in beta cells. Molecular metabolism 2020 (PMID 32763423)
